anterior/posterior axon guidance (GO:0033564)
Caenorhabditis elegans, WormEnrichr library Coexpression Predicted GO Biological Process 2018

Set type: genes predicted for the term from their co-expression with genes already linked to it

Genes (200):
cdh-4 unc-6 cfz-2 lin-59 dgn-1 pkn-1 sma-1 rpm-1 ddr-1 unc-2 snf-1 sfrp-1 unc-119 hmr-1 pros-1 marc-4 ceh-20 sax-3 unc-83 cam-1 gpb-1 ptp-3 jph-1 ina-1 ccb-1
crb-1 madd-2 mig-1 twf-2 zag-1 unc-36 unc-73 unc-129 unc-79 F47G4.4 ebax-1 gap-2 twk-31 ceh-22 lin-14 dma-1 lgl-1 lin-10 F14B4.1 ccep-290 gid-2 unc-70 sup-37 lrk-1 dep-1
syg-2 lrch-1 elt-6 apa-2 smp-1 aqp-2 unc-5 sqt-3 pag-3 kal-1 dlg-1 nsy-4 shn-1 aat-3 lin-17 ptrn-1 efn-2 unc-44 dys-1 mks-3 syd-2 ced-11 hst-3.2 unc-41 aex-3
cfi-1 bicd-1 sdn-1 exc-5 eya-1 sdpn-1 egl-19 rgl-1 set-16 daf-19 slo-1 jnk-1 klc-2 exc-7 ceh-6 dyf-19 myrf-2 mab-20 C56G2.4 hbl-1 gldi-4 fmi-1 col-121 chd-3 cbp-1
cst-1 mig-15 rrc-1 dyf-2 alg-1 twk-39 egl-2 egl-46 asd-2 unc-86 rhgf-2 atf-2 mapk-15 cpna-5 nab-1 abl-1 nsy-1 sad-1 grdn-1 toca-1 dpy-22 unc-30 gei-4 che-12 tln-1
frm-3 R09E10.5 magi-1 tol-1 unc-51 twk-11 unc-10 dgk-1 Y67D8C.9 ttx-1 gldi-7 sym-2 cls-3 tbx-2 cwn-1 hlb-1 mig-6 cdh-3 cnt-2 ftt-2 daf-3 pha-4 unc-53 spc-1 che-2
frm-2 atgp-1 ast-1 afd-1 unc-3 plx-2 dpy-17 clec-78 ldb-1 mec-8 coh-1 let-526 ceh-44 elks-1 acy-1 jmjd-3.1 ceh-48 syg-1 sup-12 ten-1 jac-1 F43B10.1 F10E7.9 vab-3 egl-30
ajm-1 dyf-1 slt-1 kpc-1 zfh-2 unc-33 sor-1 dpy-27 unc-115 apl-1 stn-1 zoo-1 col-76 efn-4 che-3 sma-9 dsh-1 zfp-1 B0198.3 syd-1 bug-1 vab-1 mig-10 uig-1 cgef-1
